Organism: Xenopus tropicalis
Source: Alliance of Genome Resources disease annotations
Evidence codes: IEA electronic annotation

Associated genes (1):
- ercc2 (excision repair cross-complementation group 2): implicated via orthology, IEA based on Ercc2 (Mmu), RAD3 (Sce), Xpd (Dme)

Further genes annotated to more specific terms (2):
gtf2h5 ercc3

Disease: photosensitive trichothiodystrophy
A trichothiodystrophy characterized by skin that is extremely sensitive to ultraviolet (UV) rays from sunlight.
Identifier: DOID:2960
Synonyms: photosensitive trichothiodystrophies; sulfur-deficient brittle hair syndrome; Tay syndrome; trichothiodystrophy with congenital ichthyosis; trichothiodystrophy with sun sensitivity; TTD-P
Parent terms: is a trichothiodystrophy; is a photosensitivity disease
Child terms with annotated genes: photosensitive trichothiodystrophy 2 (1); photosensitive trichothiodystrophy 3 (1); photosensitive trichothiodystrophy 1 (1)
